Gene group: Cytosolic alanine-cgc transfer rnas (TRNA-C-ALA-CGC)
Species: Drosophila melanogaster
Database: FlyBase gene groups
Identifier: FBgg0000415
Parent terms: subgroup of Cytosolic alanine transfer rnas (TRNA-C-ALA)

Members (3):
- tRNA:Ala-CGC-1-1 (transfer RNA:Alanine-CGC 1-1)
- tRNA:Ala-CGC-1-2 (transfer RNA:Alanine-CGC 1-2)
- tRNA:Ala-CGC-1-3 (transfer RNA:Alanine-CGC 1-3)
